Human papillomavirus type 87 putative E2 protein (gene: e2)
Homo sapiens, Enrichr library Virus-Host PPI P-HIPSTer 2020

Set type: human proteins that interact, or are predicted to interact, with a virus or viral protein
Resource: http://phipster.org/

Genes (58):
ANTXRL ARHGEF11 ARHGEF4 ARRB2 ATM BAG3 BRDT CD8A CDK2 CSNK2A1 CTNNB1 DAAM1 DIAPH1 DIDO1 DTX3 ELAVL1 ENAH EP300 ESPN EVL EZR FASLG FMNL1 FN1 GRB2
GSK3B HSP90AA1 HSPA5 LILRB1 LRRK2 MEX3C NPNT PCLO PFAS PSMD1 RB1 RBL1 RBL2 SFN SRC SRPK2 STAT1 STAT3 SYVN1 TARS1 TP53 TRIB3 TRIM28 TRIM66 U2AF2
VARS1 VCAM1 YWHAB YWHAE YWHAG YWHAH YWHAQ YWHAZ
